Leukemia_Rigolin10_35genes
Homo sapiens, GeneSigDB

Table 7. List of Some Genes That Are Expressed Differentially Between Circulating Endothelial Cells and CD19-Positive Cells From Patients With Chronic Lymphocytic Leukemia

Tissue: Leukemia
Study organism: Human
Platform: Agilent_HumanGenome
Source paper: PMID 20166207, Table71

Genes (29):
ACTN1, ACVR1B, BTAF1, CCNG1, CCNG2, COL10A1, CREB1, CSNK1A1L, CSNK1G3, CTBP2, EPAS1, EVX1, GDF9, HESX1, HOXB7, MLLT10, NFE2, PRKAB2, RAB28, RRAS2, SIAH1, SMARCA5, SMURF2, SUMO1, TNFRSF10A,
UBE2E1, UBE2NL, UBE3A, VWF
